Organism: Homo sapiens
Source: Gene Ontology annotations
Aspect: biological process
Evidence codes: IDA direct assay; ISS sequence or structural similarity

Genes annotated directly (2):
- ATP2B4 (ATPase plasma membrane Ca2+ transporting 4): involved in, IDA (occurs in heart) PMID:19278978
- MIR21 (microRNA 21): involved in, ISS (occurs in lung; part of cellular response to hypoxia)

GO term: negative regulation of arginine catabolic process
Any process that stops, prevents or reduces the frequency, rate or extent of arginine catabolic process.
Identifier: GO:1900082
Synonyms: down regulation of arginine breakdown; down regulation of arginine catabolic process; down regulation of arginine catabolism; down regulation of arginine degradation; down-regulation of arginine breakdown; down-regulation of arginine catabolic process
Parent terms: is a negative regulation of amine catabolic process; is a negative regulation of amino acid metabolic process; is a negative regulation of small molecule metabolic process; is a regulation of arginine catabolic process
Regulates: negatively regulates L-arginine catabolic process
